Transcription factor: AEBP2 (AE binding protein 2)
Species: Homo sapiens
Database: ChEA3 tissue library, urinary
Content: genes co-expressed with the factor in samples of this tissue

Co-expressed genes (300):
KRABD5, ZNF292, INO80D, ATAD2B, SNX13, ZNF680, ZNF254, ELF2, PCMTD1, DDX6, YAF2, ZNF708, PWWP2A, ZNF253, MBTD1, EXOC6B, ASH1L, ARHGAP12, RALGAPA1, PDS5B, TMEM135, CTDSPL2, EVI5, PAN3, CTD-3145H4.1,
C1GALT1P1, ARID2, BRAF, CSNK1G3, STRN3, CDK13, TRAPPC6B, ICE2, NUFIP2, WDR20, SUPT16HP1, MKLN1, PLEKHM3, AC006042.8, RABGAP1L, CCNT2, PPP2R5E, FAM13B, KRIT1, ADAM17, GRHL1, MBD5, CCDC171, ARHGAP5, ZNF14,
SENP6, CHD9, PGAP1, TNRC6B, ARFGEF1, RUFY2, STAU2, RC3H1, PUS7L, UBN2, LRRTM2, CPSF6, EMSY, VCPIP1, USP15, BMPR2, ZNF800, ZCCHC7, NBEAL1, RP11-16E23.4, AFG1L, ZNF480, TAF1B, TRPM7, KLHL28,
RP11-632K20.7, RP11-712L6.8, ARID1B, DDHD1, ZMYM2, ZNF484, BRWD3, OMG, TLK1, ZFC3H1, MGA, BEST3, GRK3, USP34, LCOR, FRS2, TASP1, FAM117B, TBC1D15, RP11-74D7.1, SCAF11, PUM2, NF1, RFX7, ZNF28,
DLEU7, DPP8, AKAP10, ZNF836, DENND4A, FER, MON2, ZNF91, NIPBL, EED, POC1B, ZNF616, BPTF, ZBTB37, ACAP2, ZNF236, ADAM32, BEND6, PPP1R12A, KATNBL1, RAB3IP, SESTD1, NFXL1, TULP4, HOOK3,
CCDC7, BAZ2B, VPS13B, ZNF280D, EEA1, UBXN7, POFUT3, PLCB1, ATP7A, CHD6, USP6NL, SLMAP, PCF11, MSL2, CLOCK, SBNO1, FNTA, STK3, RASA2, EXTL2P1, RP11-453N18.1, UBE2W, ZDHHC21, PIKFYVE, AC024560.3,
NFAT5, ERBIN, ZBTB44, ZNF100, TBL1XR1, GABRE, RNF111, RBM39, ZNF81, DHX36, RABGAP1, SMG1, INTU, PBRM1, SPRED1, ZNF43, ERCC6L2, PPP6R3, BIRC6, LRRN3, ST8SIA1, FCHO2, POU5F2, VPS54, SOS1,
EPC2, ATF7IP, RP11-22B10.3, GIN1, FBXL4, UBR5, ZNF644, TAS2R30, BNIP3P25, ZNF148, UBR3, CERT1, KMT2C, CLPX, ZNF85, FAM76B, TSC22D2, UBR1, MAP4K5, RP11-530N7.2, ACVR2A, XKR6, ZNF430, TBCEL, INTS6,
MLLT10, HACE1, N4BP2, PURA, SLC24A2, EEF1DP3, HECTD1, LHFPL5, SZT2, INSYN2A, TOGARAM1, SPATA6, ATOSA, RSPRY1, RSBN1L, PHF20L1, UBE3A, TIGD1, CTD-2623N2.3, ZNF107, FSIP2, VPS13C, RP5-1049G16.4, ALG13, PRDM5,
NCOA2, NEDD4, DDI2, ZNF610, LRP6, ITSN2, STK39, EPC1, ZNF609, METTL8, USF3, ANKRD17, TET2, TMEM161B, PTK2, ZNF626, RP11-55K22.2, AQR, FBXO11, TNRC6A, ANKLE1, MAPK10, ZFP14, PPP4R3A, CHMP1B2P,
ZNF562, TBCK, SYN3, RP1-37M3.8, ZNF808, TAOK1, LNPK, ATXN2, CEP85L, GDAP2, KANSL1, TASOR, FAM185BP, AFF4, CMYA5, GPALPP1, DOCK7, PAPOLA, ZBED6, ARL4AP1, TDRD3, EFHC1, ZNF717, CLASP2, GJB7,
ICA1L, ZNF493, ZFPM2, LPP, AKAP11, TULP1, NPAP1, BLTP1, KDM4C, RP11-176H8.1, NHLRC2, MINDY2, RP11-255H23.2, ARHGAP15, RAPH1, ANKAR, PIAS2, FSBP, LARP4, FOXP1, ZNF33BP1, HLA-DQA1, CDIN1, ZNF93, ZNF37A
